regulation of postsynapse to nucleus signaling pathway (GO:1905539)
Mus musculus, miEAA, GO Annotations indirect mature

microRNAs (4):
- mmu-miR-15a-5p
- mmu-miR-16-5p
- mmu-miR-27a-3p
- mmu-miR-375-3p
